Disease: immunodeficiency 22
Species: Drosophila melanogaster
Database: Alliance of Genome Resources disease annotations
Description: A severe combined immunodeficiency characterized by severe combined immunodeficiency, selective CD4 lymphopenia, and lack of CD28 expression on CD8+ T cells that has material basis in homozygous or compound heterozygous mutation in the LCK gene on chromosome 1p35.2.
Identifier: DOID:0111937
Synonyms: IMD22; SCID due to LCK deficiency; SCID due to lymphocyte-specific protein tyrosine kinase deficiency; severe combined immunodeficiency due to LCK deficiency; severe combined immunodeficiency due to lymphocyte-specific protein tyrosine kinase deficiency
Parent terms: is a autosomal recessive disease; is a severe combined immunodeficiency
Evidence codes: IEA electronic annotation

Associated genes (2):
- Src64B (Src oncogene at 64B): implicated via orthology, IEA based on LCK (Hsa)
- Src42A (Src oncogene at 42A): implicated via orthology, IEA based on LCK (Hsa)
